Organism: Caenorhabditis elegans
Source: WormBase phenotype annotations

Genes whose perturbation gives this phenotype (4):
- unc-69 (Short coiled-coil protein;Short coiled-coil protein homolog): (allele) WBPaper00066048
- unc-18 (Acetylcholine regulator unc-18): (allele) WBPaper00055141
- unc-76 (MitMem_reg domain-containing protein;UNC-76): (allele) WBPaper00066048
- par-1 (Serine/threonine-protein kinase par-1): (allele) WBPaper00055141

Further genes annotated to more specific terms (1):
- osm-3 (Osmotic avoidance abnormal protein 3)

Phenotype: anterograde transport defective
The directed movement of organelles or molecules along microtubules from the cell body toward the cell periphery in nerve cell axons is disrupted.
Identifier: WBPhenotype:0001247
Parent terms: is a intraflagellar transport defective; is a anterograde transport variant
Child terms with annotated genes: intraflagellar transport distance short (1)
